# M14.68 Protein synthesis

Organism: Homo sapiens
Source: BloodGen3 blood transcription modules
Method: co-expression across 16 blood transcriptome conditions

Genes (16):
ARL6IP1, MAP1LC3B, ARF1, ATP6V1D, YIPF3, DYNLL1, HSPB1, COPS3, BIRC2, NDUFAF3, GHITM, TAX1BP1, TPRG1L, FDFT1, EPN1, CETN2

Module aggregate: A38
